# cytoplasmic translational elongation

Organism: Drosophila melanogaster
Source: Gene Ontology annotations
Aspect: biological process
Evidence codes: IEA electronic annotation

The successive addition of amino acid residues to a nascent polypeptide chain during protein biosynthesis in the cytoplasm.

Genes annotated directly (1):
- RpLP2 (Ribosomal protein LP2): involved in, IEA

Further genes annotated to more specific terms (13):
CG4884, Rack1, CG11710, CG30100, pelo, CG6094, Clbn, CG3909, Saysd1, CG11414, Ltn1, HBS1, CG13344

Identifier: GO:0002182
Parent terms: is a translational elongation; part of cytoplasmic translation
Child terms with annotated genes: rescue of stalled cytosolic ribosome (13); CAT tailing (1)
